GO term: protein C inhibitor-plasma kallikrein complex
Species: Canis lupus familiaris
Database: Gene Ontology annotations
Description: A heterodimeric protein complex that contains protein C inhibitor (SERPINA5) and plasma kallikrein (KLK1B); formation of the complex inhibits the serine protease activity of plasma kallikrein.
Identifier: GO:0036030
Synonyms: PCI-plasma kallikrein complex; plasma serine protease inhibitor-plasma kallikrein complex; protein C inhibitor-KLKB1 complex; serpin A5-plasma kallikrein complex; SERPINA5-plasma kallikrein complex
Parent terms: is a serine protease inhibitor complex
Aspect: cellular component
Evidence codes: IEA electronic annotation

Genes annotated directly (1):
- SERPINA5 (serpin family A member 5): part of, IEA
